Fatty acid-binding protein 5 (FABP5)
Therapeutic Target Database, patented-recorded target

Gene: FABP5
Synonyms: Psoriasis-associated fatty acid-binding protein homolog; PA-FABP; Fatty acid-binding protein, epidermal; Fatty Acid BindingProtein mal1; Epidermal-type fatty acid-binding protein; E-FABP
Class: Fatty acid binding protein
Function: Intracellular carrier for long-chain fatty acids and related active lipids, such as the endocannabinoid, that regulates the metabolism and actions of the ligands they bind. In addition to the cytosolic transport, selectively delivers specific fatty acids from the cytosol to the nucleus, wherein they activate nuclear receptors. Delivers retinoic acid to the nuclear receptor peroxisome proliferator-activated receptor delta; which promotes proliferation and survival. May also serve as a synaptic carrier of endocannabinoid at central synapses and thus controls retrograde endocannabinoid signaling. Modulates inflammation by regulating PTGES induction via NF-kappa-B activation, and prostaglandin E2 (PGE2) biosynthesis during inflammation. May be involved in keratinocyte differentiation.

Drugs by highest clinical status
Patented: PMID27109571-Compound-27 (inhibitor); PMID27109571-Compound-31 (inhibitor); PMID27109571-Compound-16 (inhibitor); PMID27109571-Compound-14 (inhibitor); PMID27109571-Compound-25 (inhibitor); PMID27109571-Compound-30 (inhibitor); PMID27109571-Compound-29 (inhibitor); PMID27109571-Compound-18 (inhibitor); PMID27109571-Compound-28 (inhibitor); PMID27109571-Compound-20 (inhibitor); PMID27109571-Compound-17 (inhibitor); PMID27109571-Compound-22 (inhibitor); PMID27109571-Compound-15 (inhibitor); PMID27109571-Compound-12 (inhibitor); PMID27109571-Compound-26 (inhibitor); PMID27109571-Compound-13 (inhibitor); PMID27109571-Compound-23 (inhibitor); PMID27109571-Compound-19 (inhibitor); PMID27109571-Compound-24 (inhibitor); PMID27109571-Compound-21 (inhibitor)
Investigative: 5-Carbazol-9-yl-pentanoic acid (inhibitor); 4-Carbazol-9-yl-butyric acid (inhibitor); 2-(2,3-bis(2-chlorobenzyloxy)phenyl)acetic acid (inhibitor); 2-(Carbazole-9-sulfonyl)-benzoic acid (inhibitor); BMS-480404 (inhibitor); Hexadecanoic acid (inhibitor)
